Organism: Homo sapiens
Source: Enrichr library lncHUB lncRNA Co-Expression
Set type: genes whose expression correlates most with the named gene across public RNA-seq samples
Resource: https://amp.pharm.mssm.edu/lnchub/

Genes (100):
A1BG A1CF AADAC ABCB11 ABCB4 ABCC6 ABCG5 ABCG8 ADCY10 ADH1A ADH6 AGXT AKR1C4 AKR1C8 ALAD ALB ALDH1L1 AMBP ANGPTL3 APCS APOA2 APOB APOC1 APOC2 APOC3
APOC4 APOC4-APOC2 APOH ARG1 ASGR1 ASGR2 C4BPB C8A CA5A CCL16 CDO1 CFHR1 CFHR2 CPB2 CPN2 CYP2D6 CYP8B1 F10 F12 F13B F2 F7 GALT GAMT GCKR
GLYCTK HAAO HAO1 HCN3 HPR HSD11B1 HSD17B3 ITIH1 ITIH3 ITIH4 KLF15 LEAP2 LECT2 MASP2 MAT1A MLXIPL MST1 MTTP NADK2 NR1I3 NUDT7 OSGIN1 PAQR9 PC PCYT2
PFKFB1 PIPOX PLG PROC PRR18 RBP4 RGN RIDA RTP3 SEPTIN4 SERPINA10 SERPINC1 SERPIND1 SERPINF2 SLC13A5 SLC22A25 SLC27A5 SLC2A2 SLC30A10 SLC38A3 SMLR1 SULT2A1 TF TFR2 UPB1

Set: HSD17B3-AS1
